Compound: naftidrofuryl
Species: Homo sapiens
Database: Probes & Drugs

Targets (4):
- ALDH1A1 (aldehyde dehydrogenase 1 family member A1): biochemical pActivity 5.45
- CYP3A4 (cytochrome P450 family 3 subfamily A member 4): biochemical pActivity 6.1
- CYP1A2 (cytochrome P450 family 1 subfamily A member 2): biochemical pActivity 5.0
- CYP2D6 (cytochrome P450 family 2 subfamily D member 6 (gene/pseudogene)): biochemical pActivity 5.3
